Gene set: Increased thickness of cranium
Species: Homo sapiens
Database: Enrichr library DisGeNET
Set type: genes associated with a disease
Resource: https://www.disgenet.org

Genes (23):
AGA, AMER1, CDH11, COL11A1, CSF3R, DYM, ERCC6, ERCC8, FLNA, GNAS, GNPTAB, HPGD, LRP5, MAN2B1, NONO, PHF6, PTDSS1, RPS6KA3, RUNX2, SFRP4, SLC17A5, SMAD4, TNFRSF11B
